Organism: Xenopus tropicalis
Source: Alliance of Genome Resources disease annotations
Evidence codes: IEA electronic annotation

Associated genes (1):
- fkbp6 (FKBP prolyl isomerase family member 6): implicated via orthology, IEA based on FKBP6 (Hsa)

Disease: spermatogenic failure 77
A spermatogenic failure characterized by extreme oligozoospermia or azoospermia that has material basis in homozygous or compound heterozygous mutation in the FKBP6 gene on chromosome 7q11.23.
Identifier: DOID:0070576
Synonyms: SPGF77
Parent terms: is a autosomal recessive disease; is a spermatogenic failure
